HOXD1 (homeobox D1)
Homo sapiens, ChEA3 tissue library, ovary

Content: genes co-expressed with the factor in samples of this tissue

Co-expressed genes (300):
HOXD8, ZBTB10, LPAR3, VTCN1, NARS2, SERP1, AQP5, KLHL24, SOX17, HOXD4, GLRX5, TP53INP1, DNAJC5G, REST, RP11-388K12.3, ASS1, LBH, FAM8A1, NDUFB1, MYNN, PHB2, TRIM54, PCMTD2, MBOAT1, AHR,
NAB1, MAGT1, USP53, AC226119.4, PCMTD1, PRKCI, LMO4, TMEM165, RPS10, RPL39, CPNE3, MAT2B, NIPSNAP2, CIMIP2B, RPL10A, AC005086.3, NDUFB5, RBIS, CMTM6, H4C6, RPS3A, ATL2, RP11-14I2.2, ZNF322, HMX1,
PPA1, ALG10B, STK38L, CHODL, LRIG1, XIAP, ZNF14, FNTA, ESRP1, MRPL15, CHMP4C, PCNP, HIPK3, RASSF9, KCNN3, ATP5ME, MFN1, ZNF626, SLC50A1, SLC33A1, E2F5, OSBPL10, CCDC117, NDUFB9, SAMD13,
FBXL17, BTG3, VN1R85P, DPY19L4, WASL, GPM6B, KCND2, KCTD12, RPL24, DIPK2A, TC2N, NRSN1, CTB-159G17.4, DCUN1D1, ZNF354B, STAG2, ZBTB33, SGMS1, ADD3, B3GALNT1, TOMM70, KLK11, TMEM67, TMEM14B, TMEM128,
ZNF148, ZBTB44, IL13RA1, PHC3, MRPL24, COX5B, ZNF572, EYA2, TSPAN6, CXCL11, AKAP19, ARPC5, ATP5PB, HBP1, C8orf76, RIMBP3B, MPP7, METTL25B, AFTPH, LRRC75A, NIT2, RPS15A, FLAD1, SACK1A, ARL14EP,
ZNF770, RBBP4, ZFAND1, RAB2A, PLCG2, TPD52, EIF4A2, MED15P1, PTGS1, RCN2, LTAP1, ATRAID, MROH5, BCL2L12P1, MAN1A2, ZNF623, TNFSF10, MAGEA11, PYURF, AZIN1, RPS14, ANKRD49, SLC38A2, IFIT1, RPS11,
PRAME, RNF103, XXBAC-BPG34I8.3, H1-1, PRCP, ZNF503, ZNF217, KLK10, TMEM14C, RPS18, LYPLA1, CXCL16, DEFB1, RPS8, EIF4E3, HOXD3, CARF, XPO1, RPL35A, C21orf91, SELENOF, PPP1CB, FPGT, LYPD6B, SSR2,
MTHFD2, SSR4, ST6GALNAC1, PPEF2, HHEX, HOXD9, FAABTP, ZNF502, ZNF737, AC009977.1, OMA1, SUCLG1, SPINT1, ING4, JTB, KLK8, SOS1, ZNF709, KCNE3, MAL2, SNX16, RAB6A, CEP70, DERL1, TMEM230,
KCTD1, SLC30A6, PREPL, CEPT1, TRUB1, SP3, ANKRD46, PGRMC1, NCK1, CANX, SST, ZDHHC23, TMEM256, SINHCAF, CP, EHF, PSMA2P2, TMEM106B, DOK5, GAREM1, AMY1C, S100A13, CXCR4, RPRD1A, KATNBL1,
N4BP2L1, UBE2D2, AP001052.1, YTHDF3, PLEKHF2, RP11-467J12.4, TMEM141, HSPE1P13, SPG21, SNCG, MPC1, ESR1, VCPIP1, SPAST, CXXC5, SDHAF4, FZD3, ZNF627, DCK, TBL1XR1, DNAJC19, RPS6, RP11-62H7.3, RP11-655M14.14, ARFIP1,
ADAMDEC1, FBXL3, RPL18A, PPP1R14A, RP11-555K2.1, TIA1, ZBTB41, ARHGEF3, NCKAP1, ZNF253, TMSB4XP8, ZNF800, TMED2, SELENOM, H2BC4, OR8X1P, MTCO2P33, SDHD, TMEM59, SLAIN1, COP1, RPS27, GOLM2, CTSF, ZNF24,
NOX4, FUNDC2, ERLEC1, CLDN7, H1-2, PARP14, SELENOP, RPL9, FBXL5, NR1D2, GRIA2, ACAP2, MTERF3, ZNF564, TFAM, TMEM41A, POLR2K, SLC25A36, RNF170, ENDOD1, SKIL, PPP6R3, SLC5A3, ZNF485, AC092569.2
